# Liddle syndrome

Organism: Drosophila melanogaster
Source: Alliance of Genome Resources disease annotations
Evidence codes: IEA electronic annotation

A renal tubular transport disease that is characterized by hypertension and hypokalemia caused by dysregulation of epithelial sodium channels causing over expression of the channel.

Associated genes (9):
- Hecw (Hecw ubiquitin protein ligase): implicated via orthology, IEA based on RSP5 (Sce)
- Nach (nach): implicated via orthology, IEA based on SCNN1B (Hsa), Scnn1b (Mmu)
- Nedd4 (Nedd4): implicated via orthology, IEA based on RSP5 (Sce)
- ppk12 (pickpocket 12): implicated via orthology, IEA based on Scnn1b (Mmu)
- ppk16 (pickpocket 16): implicated via orthology, IEA based on SCNN1B (Hsa), Scnn1b (Mmu)
- ppk22 (pickpocket 22): implicated via orthology, IEA based on SCNN1G (Hsa)
- ppk28 (pickpocket 28): implicated via orthology, IEA based on Scnn1b (Mmu)
- ppk8 (pickpocket 8): implicated via orthology, IEA based on Scnn1b (Mmu)
- Su(dx) (Suppressor of deltex): implicated via orthology, IEA based on RSP5 (Sce)

Identifier: DOID:0050477
Synonyms: Liddle's syndrome; LIDLS; pseudoaldosteronism
Parent terms: is a syndrome; is a renal tubular transport disease
